Organism: Xenopus tropicalis
Source: Alliance of Genome Resources disease annotations
Further genes annotated only to more specific terms: 582
Evidence codes: IEA electronic annotation

Associated genes (13):
- adamts5 (ADAM metallopeptidase with thrombospondin type 1 motif 5): marker via orthology, IEA based on ADAMTS5 (Hsa)
- bdnf (brain-derived neurotrophic factor): implicated via orthology, IEA based on Bdnf (Rno)
- becn1 (beclin 1, autophagy related): marker via orthology, IEA based on Becn1 (Rno)
- ccn6 (cellular communication network factor 6): implicated via orthology, IEA based on CCN6 (Hsa)
- grk5 (G protein-coupled receptor kinase 5): implicated via orthology, IEA based on GRK5 (Hsa)
- gstm1 (glutathione S-transferase mu 1): implicated via orthology, IEA based on GSTM1 (Hsa)
- hif1a (hypoxia inducible factor 1 subunit alpha): marker via orthology, IEA based on Hif1a (Rno)
- map1lc3a (microtubule associated protein 1 light chain 3 alpha): marker via orthology, IEA based on Map1lc3a (Rno)
- map4k3 (mitogen-activated protein kinase kinase kinase kinase 3): marker via orthology, IEA based on Map4k3 (Rno)
- mtor (mechanistic target of rapamycin kinase): implicated via orthology, IEA based on Mtor (Rno)
- mtrr (5-methyltetrahydrofolate-homocysteine methyltransferase reductase): implicated via orthology, IEA based on MTRR (Hsa)
- tbx4 (T-box 4): implicated via orthology, IEA based on TBX4 (Hsa)
- tnf (tumor necrosis factor): marker via orthology, IEA based on TNF (Hsa)

Disease: arthropathy
A bone disease that is located in the joint.
Identifier: DOID:381
Synonyms: arthropathies; arthroses; Arthrosis; Infectious arthropathy; Joint Disease; joint diseases
Parent terms: is a bone disease; is a bone inflammation disease
Child terms with annotated genes: proximal symphalangism (2); Weill-Marchesani syndrome 2 (1); arthrogryposis multiplex congenita (63); progressive pseudorheumatoid arthropathy of childhood (1); hereditary arterial and articular multiple calcification syndrome (10); Frank-Ter Haar syndrome (1); spondyloarthropathy (44); primary hypertrophic osteoarthropathy (2); neurogenic arthropathy (1); ankylosis (31); synovitis (3); hemarthrosis (1); arthritis (487); Joint Instability (14); Crystal Arthropathies (19); Contracture (35); nail-patella syndrome (2)
